# regulation of macrophage migration inhibitory factor signaling pathway (GO:2000446)

Organism: Mus musculus
Source: miEAA, GO Annotations indirect mature

microRNAs (1):
mmu-miR-15a-5p
